Organism: Homo sapiens
Source: Probes & Drugs

Targets (6):
- PTPN11 (protein tyrosine phosphatase non-receptor type 11): biochemical pActivity 6.0
- IMPA1 (inositol monophosphatase 1): biochemical pActivity 5.4
- ALDH1A1 (aldehyde dehydrogenase 1 family member A1): biochemical pActivity 5.0
- TSHR (thyroid stimulating hormone receptor): biochemical pActivity 5.9
- MAPK1 (mitogen-activated protein kinase 1): biochemical pActivity 4.9
- NPSR1 (neuropeptide S receptor 1): biochemical pActivity 5.0

Compound: PD229475
